abnormality of the metaphyses
Homo sapiens, Harmonizome dataset GWASdb SNP-Phenotype Associations

An abnormality of one or more metaphysis, i.e., of the somewhat wider portion of a long bone that is adjacent to the epiphyseal growth plate and grows during childhood. (Human Phenotype Ontology, HP_0000944)

Link: http://jjwanglab.org/gwasdb/gwasdb2/gwasdb2/go_trait/HP:0000944
Set type: phenotype
Association: gene-phenotype associations by manual GWAS curation
Measurement: genetic association by data aggregation from genome-wide association and other genetic association studies

Genes (365):
HLA-DRA, IL23R, STAT4, TSBP1, LPP, ATG16L1, NOTCH4, TNXB, BLTP1, OTUD3, ATXN2, ITGAM, HLA-DPA1, ERBB3, BAG6, TAP2, MCCD1, CARINH, HLA-F-AS1, EHMT2, CLEC16A, HLA-DMB, C2, NAA25, CD58,
NKX2-3, ETS1, CTSH, HLA-DQA2, HLA-DQB2, HLA-DRB4, IL13, EVI5, TAGAP, ZGPAT, CFB, TRAF1, TNFRSF1A, TNFSF14, AHI1, TNPO3, LACC1, BTNL2, PUS10, TNIP1, HLA-DQA1, TNFAIP3, GSDMB, CEP43, MST1,
MMEL1, BACH2, GLIS3, ANKRD55, CD86, SIRPG, IL2RA, HLA-DMA, CCR6, CD69, IFIH1, PRKD2, CYP24A1, METTL1, CDSN, PSORS1C1, POU5F1, CTLA4, CBLB, STAT3, SP140, PTPN2, TNFSF15, TCF19, SLC30A7,
KIF1B, BANK1, RNF5, BRD2, NCOA5, SPRED2, PPT2, CDKAL1, ZMIZ1, STAT2, LOC100506459, ITLN1, JAZF1, INAVA, ATXN2L, AGAP2, HORMAD2, SBNO2, DHX16, ICOSLG, AGER, TIMMDC1, MALT1, CD247, CD6,
IGF2, PHRF1, DKKL1, MAPK1, ZNF767P, SKAP2, ICOS, RNASEL, HLA-DPB1, PXK, PLEK, PVT1, ARHGAP31, CD40, CLECL1, CD226, SPATA2, MPV17L2, MERTK, C6orf15, ADAD1, SLC15A2, UBASH3A, BATF, CIMAP1B,
IL7R, CTNNA3, MLANA, ZFP90, LOC100506047, SLC44A4, IL17REL, MACIR, FAM107A, HLA-F, RPS6KB1, KCNMA1, ZBTB46, MANBA, SOX5, PRRC2A, HSPA1L, WHR1, MGAT5, EPS15L1, SKIC2, HCG22, HACE1, PRKRA, SPEF2,
LOC100294145, NELFE, SAE1, AK5, SUMF1, MSH5, MPHOSPH9, MYNN, SNHG28, TMEM39A, CLSTN2, SYK, GRB10, ARHGEF10, GPC5, PVR, ZNF433, KIF21B, VAV2, TRIM31, KANK1, MUCL3, LINC01551, ASAP1, PDZRN4,
CSMD1, LEKR1, NDFIP1, DNAJB11, RAPGEF5, RPL5, RREB1, RELN, FCRL3, NRXN1, MOG, C1GALT1, ALPK2, TRIM2, EGFL6, CHST12, PLCL2, NLRP11, CARMIL1, SLC24A3, TIAM1, TOGARAM2, TLL1, PCSK5, YWHAG,
MET, AXDND1, OPCML, TG, KPNB1, IL12A, LOC100506023, NCKAP5, GPR75-ASB3, SAMD12, VTI1A, POPDC3, POU2F3, FHIT, DDX39B, IMMP2L, HSDL1, ETV6, CDH18, PCDH7, DYSF, DIPK1A, ELMO1, ERBB4, PHACTR2,
HS6ST3, TRIM10, HDAC9, SDCBP2, NXN, TBC1D4, CLDN14, RNF213, PARD3B, TNKS, SMAD3, EFNA5, APBB1IP, MCTP2, CNDP2, GRM7, DGKQ, DPPA2, PKIA, HEMK1, RBMS3, CCHCR1, MAML3, GATC, CYFIP1,
NKAIN2, ALDH1A2, EVA1A, HSD17B2, CD300A, ZNF423, NSD1, CASK, COL27A1, SLIT3, NPHS2, DENND1A, ERG, TGFBR3, LRRC4C, PSORS1C2, ANKRD26P3, GRIK1, NRG1, GALNT17, CTNND2, STX8, E2F5, MAGEB10, TNP2,
RBFOX1, TRAPPC9, ST6GALNAC3, LOC388210, CACNA2D1, CPVL, MUC22, PTCHD1-AS, CPE, KSR2, ARHGEF12, CADM2, MUC21, SYN3, ZBTB20, CRACD, CPNE4, AACS, RIN2, BABAM2, ARHGEF3, TRIM26, ASB3, APOM, DNAAF4,
A2ML1, PLXNA2, CNTN6, ROBO2, OSBP2, NCF4, IL6, EPHA6, SFSWAP, LOC158435, RPS6KA1, ARHGAP17, PPP3CA, ZFP69, IL7, RAB3B, HNRNPLL, RRP1B, ALK, ARMC9, GFI1, AGBL1, KDM4C, TSPAN16, IRAK2,
GRIK4, GIMAP1-GIMAP5, DSCAML1, NOL10, TENM4, CENPM, AGPAT1, CHODL, RSPO2, NPAS3, C1QB, SUSD3, DOCK2, SORBS2, CADPS2, FBXO32, USP8, HPGDS, DNM3, LRRK1, UNC5B, PTGER3, CTNNA2, ICAM3, PDZD2,
CDH11, TTYH2, IL12RB2, HAPLN1, COL25A1, PAK5, TAFA1, MXD1, HDGFL3, DIAPH1, CYB5B, LOC440600, KLRB1, DSCAM, STK39
